GO term: zinc ion sensor activity
Species: Canis lupus familiaris
Database: Gene Ontology annotations
Description: Binding to and responding, e.g. by conformational change, to changes in the cellular level of zinc.
Identifier: GO:0106219
Parent terms: is a metal ion sensor activity
Aspect: molecular function
Evidence codes: IEA electronic annotation

Genes annotated directly (1):
- SLC39A4 (solute carrier family 39 member 4): enables, IEA
